Organism: Homo sapiens
Source: Probes & Drugs

Targets (36):
- MAOA (monoamine oxidase A): biochemical pActivity 5.77
- CDC25B (cell division cycle 25B): biochemical pActivity 5.7
- THRB (thyroid hormone receptor beta): biochemical pActivity 4.7
- MEN1 (menin 1): biochemical pActivity 5.72
- HSD17B10 (hydroxysteroid 17-beta dehydrogenase 10): biochemical pActivity 6.1
- TP53 (tumor protein p53): biochemical pActivity 5.0
- BLM (BLM RecQ like helicase): biochemical pActivity 5.38
- KMT2A (lysine methyltransferase 2A): biochemical pActivity 5.72
- TDP1 (tyrosyl-DNA phosphodiesterase 1): biochemical pActivity 6.45
- DUSP6 (dual specificity phosphatase 6): biochemical pActivity 4.91
- APEX1 (apurinic/apyrimidinic endodeoxyribonuclease 1): biochemical pActivity 5.0
- BOTA: covalent
- P4HB (prolyl 4-hydroxylase subunit beta): biochemical pActivity 5.96; cellular pActivity 6.2
- KDM4E (lysine demethylase 4E): biochemical pActivity 5.15
- ALDH1A1 (aldehyde dehydrogenase 1 family member A1): biochemical pActivity 4.9
- CASP1 (caspase 1): biochemical pActivity 4.7
- AURKB (aurora kinase B): biochemical pActivity 6.21
- HPGD (15-hydroxyprostaglandin dehydrogenase): biochemical pActivity 4.85
- RORC (RAR related orphan receptor C): biochemical pActivity 4.95
- CASP7 (caspase 7): biochemical pActivity 6.0
- FBXO3 (F-box protein 3): biochemical pActivity 5.35
- IDO1 (indoleamine 2,3-dioxygenase 1): biochemical pActivity 6.0
- AURKA (aurora kinase A): inhibitor; biochemical pActivity 7.3
- USP2 (ubiquitin specific peptidase 2): biochemical pActivity 4.9
- DUSP1 (dual specificity phosphatase 1): cellular pActivity 4.89
- MAPK1 (mitogen-activated protein kinase 1): biochemical pActivity 5.2
- TRPA1 (transient receptor potential cation channel subfamily A member 1): cellular pActivity 5.77
- CYP3A4 (cytochrome P450 family 3 subfamily A member 4): biochemical pActivity 4.4
- BRCA1 (BRCA1 DNA repair associated): biochemical pActivity 5.5
- PDIA3 (protein disulfide isomerase family A member 3): biochemical pActivity 5.62
- PIN1 (peptidylprolyl cis/trans isomerase, NIMA-interacting 1): biochemical pActivity 5.0
- MAPT (microtubule associated protein tau): biochemical pActivity 4.95
- TOP1 (DNA topoisomerase I): biochemical pActivity 5.08
- RECQL (RecQ like helicase): biochemical pActivity 5.35
- ALOX15 (arachidonate 15-lipoxygenase): biochemical pActivity 5.7
- PDIA4 (protein disulfide isomerase family A member 4): biochemical pActivity 5.5

Compound: JUGLONE
